Organism: Homo sapiens
Source: Enrichr library DepMap WG CRISPR Screens Broad CellLines 2019
Set type: genes whose CRISPR knockout reduces the fitness of a cancer cell line
Resource: https://depmap.org/

Genes (366):
AAAS, ACD, ACHE, ACOT12, ACSL3, ACTR3, ADAR, AHCYL1, AKIP1, AMD1, API5, ARHGAP11A, ARHGAP11B, ARID3A, ARMC5, ARNT, ASH2L, ASNS, ATG9A, ATP1B3, ATXN7L3, BICDL2, BOLA2, BRAT1, BRD2,
BRD8, BRIP1, BTF3, C16orf86, C19orf25, C3orf38, CA5A, CBFB, CCDC12, CCDC30, CCDC74B, CCNB1IP1, CCS, CDC25A, CDK12, CDK2AP2, CDV3, CEBPE, CEND1, CENPF, CENPL, CENPP, CEP135, CEP152, CHCHD5,
CHTF18, CIAO2A, CIP2A, CIRSR, CKS1B, CLPX, CNNM3, COG6, COG7, CRACDL, CRIPT, CRYBB3, CS, CTC1, CTDSPL2, DCPS, DDX19B, DET1, DHX35, DHX38, DIDO1, DLGAP5, DNAJA1, DNAJB12, DNAJB6,
DPH1, DPH2, DPH7, DPY30, DROSHA, DSCC1, EFR3A, EIF3J, ELMO2, ELOF1, EMC2, ENSA, ENY2, EPAS1, EXOC2, FAAP100, FAAP20, FAAP24, FADD, FAHD2A, FAM120A2P, FANCA, FANCD2, FANCF, FANCG,
FANCI, FANCL, FANCM, FCGR1BP, FH, FIG4, FJX1, FMO1, FOSL2, FOXL2, FRAT2, FRG2C, FSAF1, FUS, FZR1, GABPB1, GABPB2, GATAD2A, GET4, GFPT1, GJD4, GLRX3, GNAQ, GNPNAT1, GOLGA6D,
GOLGA6L6, GOLGA8R, GPAT2, GPHRA, GPI, GPR137C, GPR61, GPRIN2, GTF2I, GTF3C3, GTSE1, H2AC18, H2BC18, H2BC3, H4C12, HAAO, HAO2, HDAC4, HERC2, HNRNPA0, HSP90AB1, IHO1, ILK, IMPDH1, INO80B,
INS, INTS12, ITGAV, KCTD10, KIAA0586, KIF15, KIF20B, KIF2C, KLF6, KLF7, KLHDC4, KLHL40, KMT2A, KMT2D, KPNA2, KRTAP5-9, LARP1, LCE1E, LCMT1, LCN6, LCN8, LENG1, LEO1, LIN52, LMNA,
LRIF1, LRWD1, LUC7L2, MAPKAP1, MCM10, MDM2, MED24, MEN1, MEX3A, MGAT1, MINDY1, MINDY2, MKRN2OS, MOK, MPHOSPH6, MT2A, MUS81, MXRA7, MZF1, NAA30, NAA40, NCOA4, NEK6, NFIB, NGDN,
NIPBL, NKX2-5, NPIPB5, NPIPB6, OBP2A, OGFR, OR4A47, OR4N2, OR4N4, OR4Q3, OR5L2, OR8A1, OSBP, OST4, P3H1, PA2G4, PAGR1, PAICS, PALB2, PAPOLA, PAX8, PAXIP1, PCNP, PCSK9, PDCL,
PEF1, PGM3, PIAS1, PIGH, PIP5K1A, PLPBP, POC1A, POLE3, POLE4, POLG, POLQ, POM121, POTEI, PPIB, PPM1D, PPP2R2A, PRKAR1A, PRPF39, PTGER3, PTMA, PTPRU, QRICH1, RAB4A, RAC3, RAD1,
RAD51B, RAP1A, RARRES2, RASA4, RBM33, REEP1, RELA, RFK, RIF1, RILPL2, RNASEH2A, RNF103, RPIA, RPL22L1, RPL26L1, RPP25L, RSU1, SAP130, SAR1A, SEC23IP, SEMA3F, SEPHS1, SERINC4, SET, SETD5,
SETX, SGCE, SHARPIN, SLC25A22, SLC25A28, SLC31A1, SLC35D1, SLC4A5, SLC67A2, SLX1A, SMPD4, SNAP29, SNRPA, SPDYC, SPDYE1, SPG21, SPRR2G, SPTSSA, SSB, SSR2, SSR3, STAMBP, STEAP3, STN1, STRA13,
SUPT20H, SUPT7L, SURF4, SYT15, TADA1, TADA2B, TAF3, TAF5L, TAF6L, TBP, TCERG1L, TDP2, TEKT2, TGOLN2, THUMPD1, TIAL1, TIPRL, TMED10, TMEM41B, TMEM64, TNFSF10, TOX4, TPM3, TRIP12, TRIP6,
TSC2, TSC22D2, TTC14, TUBA3D, UBE2C, UBE2O, UBE2Q1, UBE2T, UBFD1, UCHL5, UGP2, USP1, USP17L12, USP17L5, USP47, UTP6, VAC14, VCPIP1, VKORC1L1, VPS39, VPS54, VPS72, WDR48, WDR83, WDR86,
WHAMM, YTHDF2, YWHAE, YWHAZ, ZC3H3, ZDHHC16, ZFR, ZMIZ1, ZNF100, ZNF106, ZNF24, ZNF425, ZNF629, ZNF638, ZNF862, ZYG11B

Gene set: TUHR4TKB
